Organism: Homo sapiens
Source: Human Protein Atlas

Genes (21):
NSMF, CHD7, NDNF, HS6ST1, ANOS1, GNRH1, WDR11, FLRT3, SEMA3A, IL17RD, PROKR2, TCF12, FGF8, FEZF1, SMCHD1, FGF17, FGFR1, PROK2, SPRY4, DUSP6, SOX10

Gene class: Kallmann syndrome
